GO term: ferredoxin hydrogenase activity
Species: Escherichia coli K-12
Database: Gene Ontology annotations
Description: Catalysis of the reaction: 2 reduced ferredoxin + 2 H+ = 2 oxidized ferredoxin + H2.
Identifier: GO:0008901
Synonyms: [Fe] hydrogenase activity; hydrogen:ferredoxin oxidoreductase activity
Parent terms: is a oxidoreductase activity, acting on hydrogen as donor, iron-sulfur protein as acceptor
Aspect: molecular function
Evidence codes: IEA electronic annotation

Genes annotated directly: enables, IEA (4):
- hyaA (hydrogenase 1 small subunit)
- hyaB (hydrogenase 1 large subunit)
- hybC (hydrogenase 2 large subunit)
- hybO (hydrogenase 2 small subunit)
